Gene set: mybl2
Species: Homo sapiens
Database: Harmonizome dataset GeneRIF Biological Term Annotations
Description: v-myb avian myeloblastosis viral oncogene homolog-like 2. The protein encoded by this gene, a member of the MYB family of transcription factor genes, is a nuclear protein involved in cell cycle progression. The encoded protein is phosphorylated by cyclin A/cyclin-dependent kinase 2 during the S-phase of the cell cycle and possesses both activator and repressor activities. It has been shown to activate the cell division cycle 2, cyclin D1, and insulin-like growth factor-binding protein 5 genes. Two transcript variants encoding different isoforms have been found for this gene. [provided by RefSeq, Jul 2013] (NCBI Entrez Gene Database, 4605)
Set type: biological term
Association: gene-biological term associations from literature-supported statements describing functions of genes
Measurement: association by literature curation

Genes (10):
- MIR30C1 (microRNA 30c-1)
- CCND1 (cyclin D1)
- MYC (MYC proto-oncogene, bHLH transcription factor)
- SDC4 (syndecan 4)
- MDM2 (MDM2 proto-oncogene)
- MIR30B (microRNA 30b)
- FGFR3 (fibroblast growth factor receptor 3)
- MIR30A (microRNA 30a)
- MYBL2 (MYB proto-oncogene like 2)
- YWHAB (tyrosine 3-monooxygenase/tryptophan 5-monooxygenase activation protein beta)
